Organism: Rattus norvegicus
Source: Rat Genome Database disease ontology annotations
Evidence codes: ISO sequence orthology; ISS sequence or structural similarity

Genes annotated directly (8):
- Brd4 (bromodomain containing 4): ISO from ClinVar PMID:25741868; ISO from CTD PMID:29379197
- Rad21 (RAD21 cohesin complex component): ISO from CTD; ISO from ClinVar
- Pds5a (PDS5 cohesin associated factor A): ISS from MouseDO
- Nipbl (NIPBL, cohesin loading factor): ISO from ClinVar PMID:15146185; ISO from CTD PMID:19763162; ISO PMID:19763162; 1 more | severity, ISO PMID:27125329
- Smc3 (structural maintenance of chromosomes 3): ISO from CTD; ISO from ClinVar PMID:25741868
- Mau2 (MAU2 sister chromatid cohesion factor): ISO from ClinVar PMID:25741868
- Smc1a (structural maintenance of chromosomes 1A): ISO from CTD; ISO from ClinVar PMID:25741868
- Trmt61a (tRNA methyltransferase 61A): ISO from ClinVar PMID:25741868

Further genes annotated to more specific terms (4):
- Kmt2a (lysine methyltransferase 2A)
- Aff4 (ALF transcription elongation factor 4)
- Taf6 (TATA-box binding protein associated factor 6)
- Hdac8 (histone deacetylase 8)

Disease: Cornelia de Lange syndrome
A syndrome that is characterized by slow growth before and after birth, intellectual disability that is usually severe to profound, skeletal abnormalities involving the arms and hands, and distinctive facial features.
Identifier: DOID:11725
Synonyms: BDLS; Brachmann De Lange syndrome; CDL; CDLS; de Lange's syndrome; de Lange syndrome
Parent terms: is a monogenic disease; is a chromosomal disease; is a intellectual disability; is a syndrome; is a Multiple Abnormalities
Child terms with annotated genes: Cornelia de Lange syndrome 6 (2); Cornelia de Lange syndrome 1 (7); Cornelia de Lange syndrome 2 (1); Cornelia de Lange syndrome 3 (1); Cornelia de Lange syndrome 4 (1); Cornelia de Lange syndrome 5 (1); Cornelia de Lange syndrome 7 (1)
